# Autosomal recessive congenital cerebellar ataxia due to MGLUR1 deficiency

Organism: Homo sapiens
Source: Orphanet rare diseases and associated genes

A rare, genetic, slowly progressive neurodegenerative disease resulting from MGLUR1 deficiency characterized by global developmental delay (beginning in infancy), mild to severe intellectual deficit with poor or absent speech, moderate to severe stance and gait ataxia, pyramidal signs (e.g. hyperreflexia) and mild dysdiadochokinesia, dysmetria, tremors, and/or dysarthria. Oculomotor signs, such as nystagmus, strabismus, ptosis and hypometric saccades, may also be associated. Brain imaging reveals progressive, generalized, moderate to severe cerebellar atrophy, inferior vermian hypoplasia, and/or constitutionally small brain.

Associated genes (1):
- GRM1 (glutamate metabotropic receptor 1): disease-causing germline mutation(s), PMID:22901947

Identifier: ORPHA:324262
Parent terms: is a Autosomal recessive cerebellar ataxia-pyramidal signs-nystagmus-oculomotor apraxia syndrome; is a Rare syndromic intellectual disability without multiple congenital anomalies/dysmorphic syndrome
